# Adolescent Overweight

Organism: Homo sapiens
Source: DisGeNET, curated associations
Class: Finding

Associated genes (4):
- APOA1 (apolipoprotein A1): score 0.30; CTD; 1 papers
- CETP (cholesteryl ester transfer protein): score 0.30; CTD; 1 papers
- FTO (FTO alpha-ketoglutarate dependent dioxygenase): score 0.30; CTD; 1 papers
- APOA5 (apolipoprotein A5): score 0.30; CTD; 1 papers

UMLS: C4704956
